GO term: nucleotide-sugar metabolic process
Species: Bos taurus
Database: Gene Ontology annotations
Description: The cellular chemical reactions and pathways involving nucleotide-sugars, any nucleotide-carbohydrate in which the distal phosphoric residue of a nucleoside 5'-diphosphate is in glycosidic linkage with a monosaccharide or monosaccharide derivative.
Identifier: GO:0009225
Synonyms: nucleotide-sugar metabolism
Parent terms: is a nucleoside phosphate metabolic process; is a carbohydrate derivative metabolic process
Child terms with annotated genes: UDP-alpha-D-glucose metabolic process (5); UDP-N-acetylglucosamine metabolic process (8); nucleotide-sugar biosynthetic process (20); UDP-N-acetylgalactosamine metabolic process (3); GDP-mannose metabolic process (8); UDP-D-xylose metabolic process (1); GDP-L-fucose metabolic process (5); CMP-N-acetylneuraminate metabolic process (1); UDP-glucuronate metabolic process (2)
Aspect: biological process
Evidence codes: IBA biological aspect of ancestor; IEA electronic annotation

Genes annotated directly (2):
- PARG (poly(ADP-ribose) glycohydrolase): involved in, IBA
- TGDS (TDP-glucose 4,6-dehydratase): involved in, IEA

Further genes annotated to more specific terms (30):
MPI, UGGT2, CMAS, LOC782057, PMM2, UGDH, FPGT, GNPDA2, GMDS, GFUS, FUT8, B4GALNT2, GMPPB, GFPT1, UGP2, GNE, UAP1, PMM1, GALT, GFPT2, FCSK, PGM3, GNPNAT1, GNPDA1, GMPPA,
CSGALNACT1, ENTPD5, UGGT1, UXS1, EXTL2
